Organism: Dictyostelium discoideum
Source: Gene Ontology annotations
Aspect: biological process
Evidence codes: IBA biological aspect of ancestor

Genes annotated directly (2):
- DDB_G0282711 (PHD zinc finger-containing protein): involved in, IBA
- DDB_G0279501 (hypothetical protein): involved in, IBA

GO term: positive regulation of DNA replication
Any process that activates or increases the frequency, rate or extent of DNA replication.
Identifier: GO:0045740
Synonyms: up regulation of DNA replication; up-regulation of DNA replication; upregulation of DNA replication
Parent terms: is a regulation of DNA replication; is a positive regulation of DNA metabolic process
Regulates: positively regulates DNA replication
